ELF1 (E74 like ETS transcription factor 1)
Homo sapiens, ChEA3 tissue library, endocrine glands

Content: genes co-expressed with the factor in samples of this tissue

Co-expressed genes (300):
SHOC2, KDM6A, AFTPH, OGA, SWAP70, MFSD1, PUM2, JMJD1C, CEP162, SYNJ1, WDR44, LCA5, TET2, SCAF8, ARMCX5, RABGAP1, GPBP1L1, FBXO3, SON, CDC14A, MARCHF7, RAB3GAP2, ERBIN, TP53INP1, GPD2,
FBXL3, PREPL, ZNF256, KDM4C, TNKS2, CD164, CEP350, ATP11B, WAC, ARL8B, ATXN1L, MCL1, SART3, HNRNPLL, RBM33, CREBBP, NFYA, CCDC186, LEMD3, ASH1L, PHF8, CHD2, TNKS, AAGAB, RCHY1,
IGF2R, PALS1, FCHO2, ITSN2, LAMP1, ATE1, MED13, TCF20, KLHL24, PRMT9, FBXW7, PIK3R4, EEF1AKMT2, FMR1, SLFN12, BCLAF1, CCNT2, NFATC1, KDM5C, DIP2B, DMRTA1, ASXL2, TMBIM6, CAMSAP2, LRCH1,
SLC68A2P, ATF6, HNRNPK, ZXDA, TSC1, RP11-287D1.3, ARL13B, TNRC6C, MEX3C, MTMR3, LRP6, CLTC, DDX6, SIK3, GATAD2B, AC004951.5, HELZ, RYK, KIDINS220, HEXB, USP32, ZNF649, ATP8A2P2, SLC7A6OS, RC3H2,
MMGT1, RP11-767N6.2, MED13L, ETV3, LATS2, KANSL1, ATP13A3, SLC25A25, FHIP1A, MXD1, ATP6V1A, NUMB, BICRAL, DNAJC13, SERINC1, LARP1B, ZNF782, DYRK1A, RNF38, ZNF484, NFAT5, PPP2R5A, EP300, MAPRE1, HECTD2,
MORC3, VPS41, ZNF41, BRAP, AMOTL2, MAX, FNDC3A, CRY2, PPP4R3B, ZBTB26, ATP6V1H, LRRC70, AC073052.1, CMTM6, CAPN7, DIS3, BLZF1, NCKAP1, FAM8A1, EIF4G2, TASP1, HSPBAP1, FBXO28, COPA, KLHL20,
ELOVL7, RELCH, FRAT1, SLK, VPS13B, TRPM7, MFHAS1, AC004985.12, PRKACB, FHIP2A, ATF1, MSL2, KDM3B, ZNF721, PDCD6IP, AGFG1, GBF1, WASHC5, TET3, PPP6R3, VEZF1, ZHX2, ARHGEF34P, PLEKHF2, WWC2,
MORF4L1P1, ANKHD1-EIF4EBP3, AZIN1, ZMYM4, SF3B1, RNF185, LGALS8, ATF7IP, TP53BP1, EFL1, RB1CC1, SCAF11, M6PR, SRFBP1, CUL3, ARID4A, STK26, WAPL, SLC43A1, RAB3GAP1, MTMR7, YTHDC1, FZD6, ZBTB2, ZC3H11A,
SOS2, MFAP3, BTBD10, CSGALNACT2, BRWD3, DOP1A, IKZF5, MYNN, EIF4EP1, DPY19L2P3, PIAS1, PIK3C2A, CCNG2, NPTN, STK24, ERCC6L2, REST, BRD1, DMXL1, ZBTB40, PIP5K1A, AP004289.1, PIK3CB, MPDZ, ATXN1,
UBR5, ARHGAP12, GTPBP1, ANKHD1, SLC25A44, ZNF292, ZNF474, TRIP12, ATP6V1B2, SLC25A39P1, POU2F1, STX11, SP3, ZNF586, USP12, TGDS, POU5F1P4, ZDHHC2, ARHGEF17, DAPP1, ATP9A, SFPQ, HMGN4, WASHC4, DENND1B,
RANBP2, UBE3A, GOLGA4, PELI1, PCF11, CWC22, RP5-961K14.1, RP11-686D22.7, MAML2, SEC23IP, CYB5D1, RP11-463D19.2, TAB2, TMEM131, RP11-45M22.4, HIPK1, NR3C1, ZNF207, SNX13, CTNND1, GSAP, CHIC1, EIF5AP3, TBC1D22B, RABGAP1L,
MOSPD2, EPC1, RGPD8, KIAA0232, FER, PRKAA1, PRRC2C, ARMC8, RIMKLB, KMT5A, ZNF441, TIGD6, WDR35, USP24, ZKSCAN8, STOM, BRAF, PCM1, PI4KA, LPIN2, ZNF420, GLYR1, KLHL11, AFDN, WDR26
